# guanyl-nucleotide exchange factor activity

Organism: Bos taurus
Source: Gene Ontology annotations
Aspect: molecular function
Evidence codes: IBA biological aspect of ancestor; IDA direct assay; IEA electronic annotation; ISS sequence or structural similarity

Stimulates the exchange of GDP to GTP on a signaling GTPase, changing its conformation to its active form. Guanine nucleotide exchange factors (GEFs) act by stimulating the release of guanosine diphosphate (GDP) to allow binding of guanosine triphosphate (GTP), which is more abundant in the cell under normal cellular physiological conditions.

Genes annotated directly (23):
- NUCB1 (nucleobindin 1): enables, ISS
- ANKRD27 (ankyrin repeat domain 27): enables, IBA; IEA
- SH3BP5 (SH3 domain binding protein 5): enables, IBA; IEA
- LAMTOR2 (late endosomal/lysosomal adaptor, MAPK and MTOR activator 2): contributes to, ISS; IEA | enables, IEA
- CCZ1 (CCZ1 vacuolar protein trafficking and biogenesis associated): contributes to, IBA | enables, ISS
- RANBP10 (RAN binding protein 10): enables, IBA; IEA
- EIF2B4 (eukaryotic translation initiation factor 2B subunit delta): contributes to, IEA; ISS | enables, IEA; ISS PMID:27023709
- ABR (ABR activator of RhoGEF and GTPase): enables, IEA; ISS
- RAP1GDS1 (Rap1 GTPase-GDP dissociation stimulator 1): enables, IEA; ISS
- LAMTOR5 (late endosomal/lysosomal adaptor, MAPK and MTOR activator 5): contributes to, ISS; IBA
- PLCG1 (phospholipase C gamma 1): enables, ISS
- EIF2B3 (eukaryotic translation initiation factor 2B subunit gamma): contributes to, IEA; ISS | enables, IEA; IBA; ISS PMID:27023709
- RHO (rhodopsin): enables, IDA PMID:11024022
- LAMTOR1 (late endosomal/lysosomal adaptor, MAPK and MTOR activator 1): contributes to, ISS; IBA
- LAMTOR4 (late endosomal/lysosomal adaptor, MAPK and MTOR activator 4): contributes to, IEA; ISS; IBA
- RGP1 (RGP1 homolog, RAB6A GEF complex partner 1): contributes to, IBA | enables, ISS
- RAP1A (RAP1A, member of RAS oncogene family): enables, ISS
- MON1A (MON1 homolog A, secretory trafficking associated): contributes to, IBA | enables, ISS; IEA
- LAMTOR3 (late endosomal/lysosomal adaptor, MAPK and MTOR activator 3): contributes to, ISS
- TSFM (Ts translation elongation factor, mitochondrial): enables, IDA PMID:2808417
- EIF2B2 (eukaryotic translation initiation factor 2B subunit beta): contributes to, ISS; IBA | enables, ISS PMID:27023709
- EIF2B5 (eukaryotic translation initiation factor 2B subunit epsilon): contributes to, IEA | enables, IEA; IBA
- EIF2B1 (eukaryotic translation initiation factor 2B subunit alpha): contributes to, IEA; IBA | enables, ISS PMID:27023709

Genes annotated directly: enables, IEA (92):
IQSEC1, RIC8B, TRIO, PSD3, DENND2A, FGD5, DENND2B, DOCK9, ARHGEF16, RGL2, RALGPS1, RAPGEF5, TIAM1, VPS9D1, PLEKHG7, DOCK5, DENND2C, ARHGEF3, RCC1, RAPGEF4, PLEKHG3, RASGRP3, DENND1A, RASGEF1A, FGD1,
RASGEF1C, BCAR3, ARHGEF33, CCDC88A, PLEKHG5, RIN3, PREB, ARHGEF4, DOCK7, SPATA13, RABIF, KALRN, RGL1, PLCE1, ECT2L, A0ABI0P6G1, DENND4C, BCR, SH2D3C, PCP2, SLC38A9, PLEKHG6, ARHGEF1, ARHGEF38, ARHGEF2,
PLEKHG4, RAB3IP, PLEKHG1, FGD3, SH2D3A, DENND5A, RIN2, MCF2L, VAV2, THG1L, DENND4B, C9orf72, ARHGEF28, FGD4, NGEF, VAV3, MCF2, KNDC1, ARFGEF2, DOCK2, DENND1C, AKAP13, ARHGEF39, DNMBP, RAB3GAP1,
RPGR, EPS8L3, ITSN2, CYTH1, TIAM2, ARHGEF26, PSD2, RALGDS, DIS3, ITSN1, DENND4A, IQSEC2, GBF1, DENND1B, DENND3, FARP2, NET1

Genes annotated directly: enables, IEA; IBA (54):
ALS2 ARFGEF1 ARFGEF3 ARHGEF10 ARHGEF10L ARHGEF11 ARHGEF12 ARHGEF17 ARHGEF18 ARHGEF19 ARHGEF25 ARHGEF37 ARHGEF5 ARHGEF6 ARHGEF7 ARHGEF9 CYTH3 CYTH4 DENND5B DENND6A DENND6B DOCK1 DOCK10 DOCK11 DOCK3
DOCK4 DOCK6 DOCK8 ECT2 FARP1 FBXO8 FGD2 FGD6 IQSEC3 LOC112445816 MCF2L2 PLEKHG2 PREX1 PREX2 PSD4 RABGEF1 RALGPS2 RAPGEF1 RAPGEF3 RAPGEF6 RAPGEFL1 RASGRF1 RASGRF2 RASGRP1 RASGRP2
RIN1 RINL SOS1 VAV1

Genes annotated directly: contributes to, IBA (9):
HPS1, LOC132345539, MON1B, RIC1, TRAPPC1, TRAPPC10, TRAPPC3L, TRAPPC4, TRAPPC9

Genes annotated directly: enables, IBA (6):
EEF1B2, ALS2CL, RCC1L, SBF2, EEF1D, RANGRF

Genes annotated directly: contributes to, IEA (4):
- EPS8L2 (EPS8 signaling adaptor L2)
- HPS4 (HPS4 biogenesis of lysosomal organelles complex 3 subunit 2)
- RAB3GAP2 (RAB3 GTPase activating non-catalytic protein subunit 2)
- SMCR8 (SMCR8-C9orf72 complex subunit)

Genes annotated directly: enables, IEA; ISS; IBA (10):
ARHGEF15, CYTH2, GAPVD1, PSD, RAB3IL1, RAPGEF2, RASGEF1B, RASGRP4, RIC8A, SH3BP5L

Identifier: GO:0005085
Synonyms: GDP-dissociation stimulator activity; GDS; GEF; guanyl-nucleotide release factor activity; guanyl-nucleotide releasing factor; Rho guanine nucleotide exchange factor
Parent terms: is a GTPase regulator activity
